GO term: phosphatidylinositol N-acetylglucosaminyltransferase activity
Species: Xenopus tropicalis
Database: Gene Ontology annotations
Description: Catalysis of the reaction: UDP-N-acetyl-D-glucosamine + phosphatidylinositol = UDP + N-acetyl-D-glucosaminylphosphatidylinositol.
Identifier: GO:0017176
Parent terms: is a acetylglucosaminyltransferase activity
Aspect: molecular function
Evidence codes: IBA biological aspect of ancestor; IEA electronic annotation

Genes annotated directly (4):
- piga (phosphatidylinositol glycan anchor biosynthesis class A): enables, IEA; IBA
- pigc (phosphatidylinositol glycan anchor biosynthesis class C): enables, IEA
- pigp (phosphatidylinositol glycan anchor biosynthesis class P): enables, IEA
- pigq (phosphatidylinositol glycan anchor biosynthesis class Q): enables, IEA
